recombinase activator activity
Arabidopsis thaliana, Gene Ontology annotations

Binds to and increases the activity of a recombinase.

Identifier: GO:0120230
Parent terms: is a enzyme activator activity
Aspect: molecular function
Evidence codes: IBA biological aspect of ancestor

Genes annotated directly (1):
- AHP2: enables, IBA
